Disease: craniofacial dysmorphism, skeletal anomalies, and impaired intellectual development syndrome 2
Species: Homo sapiens
Database: Rat Genome Database disease ontology annotations
Description: A craniofacial dysmorphism, skeletal anomalies, and mental retardation syndrome that is characterized by flat face, low-set ears, and cleft lip and palate, as well as costovertebral anomalies including bifid and fused ribs, vertebral segmentation defects, and scoliosis. Intellectual delay can be severe, with absent speech and that has material basis in homozygous mutation in the RAB5IF gene on chromosome 20q11.
Identifier: DOID:0081125
Synonyms: CFSMR2
Parent terms: is a craniofacial dysmorphism, skeletal anomalies, and mental retardation syndrome
Evidence codes: IAGP association of genotype and phenotype

Genes annotated directly (1):
- RAB5IF (RAB5 interacting factor): IAGP from OMIM
